microRNA set: Pathways Affected in Adenoid Cystic Carcinoma
Species: Homo sapiens
Database: miEAA, miRPathDB WikiPathways mature

microRNAs (106):
- hsa-miR-324-3p
- hsa-miR-139-5p
- hsa-miR-513b-3p
- hsa-miR-34c-5p
- hsa-miR-1266-5p
- hsa-miR-221-3p
- hsa-miR-615-3p
- hsa-miR-22-3p
- hsa-miR-27a-5p
- hsa-miR-7845-5p
- hsa-miR-892b
- hsa-miR-492
- hsa-miR-222-3p
- hsa-miR-106b-5p
- hsa-miR-193a-5p
- hsa-miR-182-3p
- hsa-miR-146a-5p
- hsa-miR-3162-5p
- hsa-miR-626
- hsa-miR-127-5p
- hsa-miR-515-3p
- hsa-miR-10b-5p
- hsa-miR-326
- hsa-miR-592
- hsa-miR-105-5p
- hsa-miR-449a
- hsa-miR-26a-5p
- hsa-miR-155-5p
- hsa-miR-609
- hsa-miR-182-5p
- hsa-miR-4708-3p
- hsa-miR-196b-5p
- hsa-miR-422a
- hsa-miR-371a-3p
- hsa-miR-543
- hsa-miR-21-5p
- hsa-miR-185-5p
- hsa-miR-23b-3p
- hsa-miR-200b-3p
- hsa-miR-494-3p
- hsa-miR-539-3p
- hsa-miR-184
- hsa-miR-34a-3p
- hsa-miR-6835-5p
- hsa-miR-451a
- hsa-miR-29b-3p
- hsa-miR-7975
- hsa-miR-605-5p
- hsa-miR-3912-5p
- hsa-miR-19a-3p
- hsa-miR-152-3p
- hsa-miR-6786-5p
- hsa-miR-718
- hsa-miR-3144-3p
- hsa-miR-23a-3p
- hsa-miR-34a-5p
- hsa-miR-17-5p
- hsa-miR-28-5p
- hsa-miR-199a-5p
- hsa-miR-485-3p
- hsa-miR-125a-5p
- hsa-miR-4518
- hsa-miR-193b-3p
- hsa-miR-34b-5p
- hsa-miR-148a-3p
- hsa-miR-200a-3p
- hsa-miR-4259
- hsa-miR-598-3p
- hsa-miR-106a-5p
- hsa-miR-125b-5p
- hsa-miR-200c-3p
- hsa-miR-223-3p
- hsa-miR-19b-3p
- hsa-miR-3134
- hsa-miR-638
- hsa-miR-126-3p
- hsa-miR-1322
- hsa-miR-487b-3p
- hsa-miR-1272
- hsa-miR-150-3p
- hsa-miR-29c-3p
- hsa-miR-144-3p
- hsa-miR-518c-3p
- hsa-miR-99b-3p
- hsa-miR-320e
- hsa-miR-126-5p
- hsa-miR-1179
- hsa-miR-30c-5p
- hsa-miR-101-3p
- hsa-miR-4425
- hsa-miR-155-3p
- hsa-miR-6074
- hsa-miR-487a-3p
- hsa-miR-708-5p
- hsa-miR-29a-3p
- hsa-miR-519e-3p
- hsa-miR-370-3p
- hsa-miR-4632-3p
- hsa-miR-4660
- hsa-miR-744-5p
- hsa-miR-889-5p
- hsa-miR-4328
- hsa-miR-6876-3p
- hsa-miR-6512-5p
- hsa-miR-92a-1-5p
- hsa-miR-429
